Organism: Drosophila melanogaster
Source: FlyBase phenotype annotations (phenotypic class, or the anatomical structure affected)

Genes whose perturbation gives this phenotype (1):
- Gr63a (Gustatory receptor 63a): Gr63a<1> PMID:17167414

Phenotype: abdominal 1 desC neuron
Any desC neuron (FBbt:00002001) that has its soma located in some larval abdominal segment 1 (FBbt:00001748).
Identifier: FBbt:00002338
Parent terms: is a larval abdominal 1 neuron; is a abdominal desC neuron
